macrophage cytokine production
Homo sapiens, miEAA, miRPathDB GO Biological process mature

microRNAs (6):
hsa-miR-146a-5p, hsa-miR-155-3p, hsa-miR-199a-5p, hsa-miR-21-5p, hsa-miR-29b-3p, hsa-miR-422a
